Gene list: PLASMA MEMBRANE RAFT
Species: Homo sapiens
Database: Enrichr library COMPARTMENTS Curated 2025
Set type: proteins located in a subcellular compartment
Resource: https://compartments.jensenlab.org/Search

Genes (84):
- LRP8 (LDL receptor related protein 8)
- CHRNA3 (cholinergic receptor nicotinic alpha 3 subunit)
- FXYD1 (FXYD domain containing ion transport regulator 1)
- CD320 (CD320 molecule)
- SELPLG (selectin P ligand)
- DLC1 (DLC1 Rho GTPase activating protein)
- TFPI (tissue factor pathway inhibitor)
- CAV1 (caveolin 1)
- MS4A1 (membrane spanning 4-domains A1)
- LCP2 (lymphocyte cytosolic protein 2)
- CHRFAM7A (CHRNA7 (exons 5-10) and FAM7A (exons A-E) fusion)
- MAPK3 (mitogen-activated protein kinase 3)
- PACSIN2 (protein kinase C and casein kinase substrate in neurons 2)
- STIM1 (stromal interaction molecule 1)
- FLOT1 (flotillin 1)
- PRKAR1A (protein kinase cAMP-dependent type I regulatory subunit alpha)
- ADTRP (androgen dependent TFPI regulating protein)
- CBL (Cbl proto-oncogene)
- PTGIS (prostaglandin I2 synthase)
- ITGAM (integrin subunit alpha M)
- ORAI1 (ORAI calcium release-activated calcium modulator 1)
- SMPD2 (sphingomyelin phosphodiesterase 2)
- CAVIN1 (caveolae associated protein 1)
- SKAP1 (src kinase associated phosphoprotein 1)
- SORBS1 (sorbin and SH3 domain containing 1)
- CLN3 (CLN3 lysosomal/endosomal transmembrane protein, battenin)
- KCNMA1 (potassium calcium-activated channel subfamily M alpha 1)
- HDAC6 (histone deacetylase 6)
- MLC1 (modulator of VRAC current 1)
- RANGRF (RAN guanine nucleotide release factor)
- F2R (coagulation factor II thrombin receptor)
- EZR (ezrin)
- ASAH2 (N-acylsphingosine amidohydrolase 2)
- TNFRSF10A (TNF receptor superfamily member 10a)
- CD177 (CD177 molecule)
- CD8A (CD8 subunit alpha)
- LYPD4 (LY6/PLAUR domain containing 4)
- ADCY8 (adenylate cyclase 8)
- SELE (selectin E)
- CD36 (CD36 molecule (CD36 blood group))
- MS4A4A (membrane spanning 4-domains A4A)
- SCARB1 (scavenger receptor class B member 1)
- ITGB2 (integrin subunit beta 2)
- CR1 (complement C3b/C4b receptor 1 (Knops blood group))
- PLPP2 (phospholipid phosphatase 2)
- FZR1 (fizzy and cell division cycle 20 related 1)
- POPDC1 (popeye domain cAMP effector 1)
- CAV2 (caveolin 2)
- CORIN (corin, serine peptidase)
- CAVIN2 (caveolae associated protein 2)
- ATP2B4 (ATPase plasma membrane Ca2+ transporting 4)
- ADD2 (adducin 2)
- NANOS3 (nanos C2HC-type zinc finger 3)
- CAV3 (caveolin 3)
- LRRK2 (leucine rich repeat kinase 2)
- HCK (HCK proto-oncogene, Src family tyrosine kinase)
- PLPP1 (phospholipid phosphatase 1)
- PLVAP (plasmalemma vesicle associated protein)
- PTCH1 (patched 1)
- CHRNB2 (cholinergic receptor nicotinic beta 2 subunit)
- PRKCA (protein kinase C alpha)
- PRKAR2A (protein kinase cAMP-dependent type II regulatory subunit alpha)
- CAVIN4 (caveolae associated protein 4)
- KIF18A (kinesin family member 18A)
- SRC (SRC proto-oncogene, non-receptor tyrosine kinase)
- SCN5A (sodium voltage-gated channel alpha subunit 5)
- TGFBR2 (transforming growth factor beta receptor 2)
- CAVIN3 (caveolae associated protein 3)
- INSR (insulin receptor)
- PRTN3 (proteinase 3)
- JAK2 (Janus kinase 2)
- CORO1C (coronin 1C)
- MAPK1 (mitogen-activated protein kinase 1)
- MYOF (myoferlin)
- TREM2 (triggering receptor expressed on myeloid cells 2)
- KCND2 (potassium voltage-gated channel subfamily D member 2)
- ENTPD1 (ectonucleoside triphosphate diphosphohydrolase 1)
- EHD2 (EH domain containing 2)
- CDH13 (cadherin 13)
- SLC6A3 (solute carrier family 6 member 3)
- FLOT2 (flotillin 2)
- AKAP6 (A-kinase anchoring protein 6)
- IRS1 (insulin receptor substrate 1)
- TEX101 (testis expressed 101)
